# laryngeal disease

Organism: Homo sapiens
Source: Alliance of Genome Resources disease annotations
Evidence codes: IAGP association of genotype and phenotype; IDA direct assay; IEP expression pattern

Pathological processes involving any part of the LARYNX which coordinates many functions such as voice production, breathing, swallowing, and coughing.

Associated genes (10):
- DSG3 (desmoglein 3): implicated, IAGP
- EGFR (epidermal growth factor receptor): marker, IEP PMID:8883413
- ERCC1 (ERCC excision repair 1, endonuclease non-catalytic subunit): implicated, IAGP PMID:24582975
- GSTP1 (glutathione S-transferase pi 1): marker, IEP PMID:18335753
- MIR10A (microRNA 10a): marker, IEP PMID:25266939
- MIR34C (microRNA 34c): marker, IEP PMID:25266939
- MMP9 (matrix metallopeptidase 9): marker, IEP PMID:17786346
- NAT1 (N-acetyltransferase 1): implicated, IAGP PMID:12037388
- PTGS2 (prostaglandin-endoperoxide synthase 2): marker, IEP PMID:20429377
- SPP1 (secreted phosphoprotein 1): implicated, IDA PMID:16299231

Further genes annotated to more specific terms (42):
ACKR3, ADA, CAT, CDC73, CDKN1A, CTTN, CXCL12, CXCR4, ECM1, ERBB2, ERBB3, ERBB4, ERCC5, ERCC6, FOXL2, GDAP1, GPX1, GSTM1, GSTM3, KMT2C, MAP2K4, MATR3, MIR136, MIR31, MLH1,
MMP2, MSH2, NAT2, NOD2, PLCG1, PTGER2, RELA, SLC29A3, SLC5A7, SOCS1, TRAF6, TUBB4A, UBR5, VEGFA, WRAP53, XDH, XRCC1

Identifier: DOID:786
Synonyms: laryngeal diseases; larynx disease; larynx diseases
Parent terms: is a Otorhinolaryngologic Diseases; is a upper respiratory tract disease
Child terms with annotated genes: amyotrophic lateral sclerosis type 21 (1); Vocal Cord Paralysis (2); Laryngeal Neoplasms (37); Voice Disorders (3)
